microRNA set: nucleobase-containing compound metabolic process (GO:0006139)
Species: Homo sapiens
Database: miEAA, GO Annotations indirect mature

microRNAs (547):
hsa-miR-195-5p, hsa-miR-449b-3p, hsa-miR-548k, hsa-miR-545-3p, hsa-miR-4659a-3p, hsa-miR-3150b-3p, hsa-miR-550b-3p, hsa-miR-6801-3p, hsa-miR-4537, hsa-miR-548aa, hsa-miR-4705, hsa-miR-6823-3p, hsa-miR-6837-3p, hsa-miR-142-5p, hsa-miR-1224-3p, hsa-miR-6133, hsa-miR-1180-3p, hsa-miR-192-5p, hsa-miR-548as-5p, hsa-miR-6501-5p, hsa-miR-548ac, hsa-miR-676-3p, hsa-miR-4688, hsa-miR-675-3p, hsa-miR-92b-3p,
hsa-miR-4736, hsa-miR-6129, hsa-miR-1267, hsa-miR-302e, hsa-miR-328-5p, hsa-miR-6820-5p, hsa-miR-548t-5p, hsa-miR-1270, hsa-miR-383-5p, hsa-miR-4784, hsa-miR-34b-5p, hsa-miR-375-3p, hsa-miR-3175, hsa-let-7b-5p, hsa-miR-378a-5p, hsa-miR-6870-5p, hsa-miR-1261, hsa-miR-3612, hsa-miR-6771-5p, hsa-miR-365b-5p, hsa-miR-412-3p, hsa-let-7g-5p, hsa-miR-3130-3p, hsa-miR-4677-3p, hsa-miR-6868-3p,
hsa-miR-6881-3p, hsa-miR-4252, hsa-miR-93-3p, hsa-miR-548l, hsa-miR-130b-3p, hsa-miR-320a-3p, hsa-miR-1244, hsa-miR-548ay-5p, hsa-miR-944, hsa-miR-616-5p, hsa-miR-4753-3p, hsa-miR-576-5p, hsa-miR-5590-3p, hsa-miR-5690, hsa-miR-1324, hsa-miR-1297, hsa-miR-548bb-5p, hsa-miR-4731-5p, hsa-miR-4270, hsa-miR-504-3p, hsa-miR-523-3p, hsa-miR-619-5p, hsa-miR-548w, hsa-miR-1185-1-3p, hsa-miR-1238-3p,
hsa-miR-449c-5p, hsa-miR-3132, hsa-miR-3622b-5p, hsa-miR-450a-1-3p, hsa-let-7f-5p, hsa-miR-4279, hsa-miR-4649-3p, hsa-miR-4763-5p, hsa-miR-6783-3p, hsa-miR-4737, hsa-miR-490-5p, hsa-miR-4253, hsa-miR-650, hsa-miR-6841-3p, hsa-miR-4709-3p, hsa-miR-6779-5p, hsa-miR-6825-5p, hsa-miR-383-3p, hsa-miR-4503, hsa-miR-520g-3p, hsa-miR-4514, hsa-miR-550a-3p, hsa-miR-5589-5p, hsa-miR-140-3p, hsa-miR-196b-5p,
hsa-miR-4779, hsa-miR-657, hsa-miR-6071, hsa-miR-122-3p, hsa-miR-887-5p, hsa-miR-485-5p, hsa-miR-181c-5p, hsa-miR-4645-3p, hsa-miR-6720-5p, hsa-miR-5047, hsa-miR-548n, hsa-miR-143-5p, hsa-miR-124-3p, hsa-miR-302d-3p, hsa-miR-106a-5p, hsa-miR-940, hsa-miR-942-5p, hsa-miR-224-5p, hsa-miR-6506-5p, hsa-miR-7160-5p, hsa-miR-6790-3p, hsa-miR-16-5p, hsa-miR-615-3p, hsa-miR-98-5p, hsa-miR-339-5p,
hsa-miR-4692, hsa-miR-4430, hsa-miR-6515-5p, hsa-miR-7845-5p, hsa-miR-151b, hsa-miR-593-3p, hsa-miR-3913-5p, hsa-miR-1343-3p, hsa-miR-6754-3p, hsa-miR-6883-5p, hsa-miR-548o-3p, hsa-miR-210-5p, hsa-miR-15a-5p, hsa-miR-3122, hsa-miR-4793-3p, hsa-miR-8054, hsa-miR-520a-3p, hsa-miR-4497, hsa-miR-548az-5p, hsa-miR-187-3p, hsa-miR-3682-5p, hsa-miR-4421, hsa-miR-4478, hsa-miR-520c-3p, hsa-miR-5693,
hsa-miR-6743-5p, hsa-miR-7111-3p, hsa-miR-6852-5p, hsa-miR-548i, hsa-miR-512-3p, hsa-miR-640, hsa-miR-1910-5p, hsa-miR-4722-3p, hsa-miR-2682-5p, hsa-miR-6893-5p, hsa-miR-4740-3p, hsa-miR-6516-5p, hsa-miR-19b-3p, hsa-miR-127-3p, hsa-miR-26b-5p, hsa-miR-3133, hsa-miR-1910-3p, hsa-miR-6751-3p, hsa-miR-1225-5p, hsa-miR-492, hsa-miR-1249-5p, hsa-miR-2114-3p, hsa-miR-4458, hsa-miR-143-3p, hsa-miR-186-3p,
hsa-miR-5581-5p, hsa-miR-26a-5p, hsa-miR-4670-3p, hsa-miR-1304-3p, hsa-miR-1260b, hsa-miR-4775, hsa-miR-92a-3p, hsa-miR-4674, hsa-miR-3671, hsa-miR-186-5p, hsa-miR-6848-3p, hsa-miR-130b-5p, hsa-miR-1245b-3p, hsa-miR-4723-5p, hsa-miR-7853-5p, hsa-miR-373-5p, hsa-miR-147a, hsa-miR-4797-5p, hsa-miR-548c-5p, hsa-miR-3182, hsa-miR-1289, hsa-miR-150-5p, hsa-miR-6808-5p, hsa-miR-548e-5p, hsa-miR-6782-3p,
hsa-miR-7109-5p, hsa-miR-149-3p, hsa-miR-6088, hsa-miR-766-3p, hsa-miR-4746-3p, hsa-miR-4703-3p, hsa-miR-302c-3p, hsa-miR-371b-5p, hsa-miR-3663-5p, hsa-miR-302a-3p, hsa-miR-548t-3p, hsa-miR-3689c, hsa-miR-302b-3p, hsa-miR-539-5p, hsa-miR-4441, hsa-miR-6828-3p, hsa-miR-590-3p, hsa-miR-6769a-3p, hsa-miR-362-3p, hsa-miR-497-5p, hsa-miR-181a-2-3p, hsa-let-7e-5p, hsa-miR-4778-3p, hsa-miR-3665, hsa-miR-548bb-3p,
hsa-miR-1323, hsa-miR-542-3p, hsa-miR-4635, hsa-miR-30c-1-3p, hsa-miR-5703, hsa-miR-30c-5p, hsa-miR-30c-2-3p, hsa-miR-6867-5p, hsa-miR-105-5p, hsa-miR-4263, hsa-miR-6836-3p, hsa-miR-1273h-5p, hsa-miR-5197-5p, hsa-miR-4293, hsa-miR-548ad-5p, hsa-miR-25-5p, hsa-miR-6807-5p, hsa-miR-5698, hsa-miR-7977, hsa-miR-4297, hsa-miR-1827, hsa-miR-215-3p, hsa-miR-621, hsa-miR-3924, hsa-miR-4719,
hsa-miR-8052, hsa-miR-1199-5p, hsa-miR-520d-3p, hsa-miR-5585-3p, hsa-miR-744-3p, hsa-miR-365a-5p, hsa-miR-371a-5p, hsa-miR-1281, hsa-miR-5010-3p, hsa-miR-3714, hsa-miR-6732-3p, hsa-miR-552-3p, hsa-miR-130a-3p, hsa-miR-6785-5p, hsa-miR-520e-3p, hsa-miR-103a-3p, hsa-miR-4743-3p, hsa-miR-484, hsa-miR-10b-5p, hsa-miR-4531, hsa-miR-5089-5p, hsa-miR-149-5p, hsa-miR-765, hsa-miR-6797-5p, hsa-miR-548av-5p,
hsa-miR-4708-5p, hsa-miR-6760-3p, hsa-miR-20b-5p, hsa-miR-6780a-5p, hsa-miR-6742-3p, hsa-miR-514a-5p, hsa-miR-3689b-3p, hsa-miR-93-5p, hsa-miR-5688, hsa-miR-548d-5p, hsa-miR-6792-5p, hsa-miR-3121-5p, hsa-miR-185-5p, hsa-miR-5588-3p, hsa-let-7c-5p, hsa-miR-5001-3p, hsa-miR-6788-5p, hsa-let-7i-5p, hsa-miR-548aq-5p, hsa-miR-3682-3p, hsa-miR-3199, hsa-miR-6849-3p, hsa-miR-4752, hsa-miR-31-5p, hsa-miR-200c-5p,
hsa-miR-6746-5p, hsa-miR-1296-5p, hsa-miR-455-3p, hsa-miR-148a-5p, hsa-miR-6513-3p, hsa-miR-6895-3p, hsa-miR-3135b, hsa-miR-7106-5p, hsa-miR-3935, hsa-miR-4504, hsa-miR-17-5p, hsa-miR-2113, hsa-miR-130a-5p, hsa-miR-520b-3p, hsa-miR-548ab, hsa-miR-381-5p, hsa-miR-6127, hsa-miR-1976, hsa-miR-301b-3p, hsa-miR-452-5p, hsa-miR-4434, hsa-miR-519b-3p, hsa-miR-4770, hsa-miR-580-3p, hsa-miR-1226-3p,
hsa-miR-4510, hsa-miR-550a-3-5p, hsa-miR-6894-3p, hsa-miR-660-3p, hsa-miR-23c, hsa-miR-4639-3p, hsa-miR-6833-5p, hsa-miR-1271-3p, hsa-miR-196a-3p, hsa-miR-433-3p, hsa-miR-1229-5p, hsa-miR-3929, hsa-miR-548a-5p, hsa-miR-4438, hsa-miR-23b-3p, hsa-miR-1277-5p, hsa-miR-4709-5p, hsa-miR-133a-3p, hsa-miR-208a-5p, hsa-miR-548as-3p, hsa-miR-548am-5p, hsa-miR-30d-5p, hsa-miR-20a-5p, hsa-miR-5699-3p, hsa-miR-548z,
hsa-let-7a-5p, hsa-miR-301a-3p, hsa-miR-3689a-3p, hsa-miR-155-5p, hsa-miR-1237-3p, hsa-miR-767-5p, hsa-miR-454-3p, hsa-miR-4644, hsa-miR-573, hsa-miR-181d-3p, hsa-miR-4501, hsa-miR-194-3p, hsa-miR-425-5p, hsa-miR-3184-3p, hsa-miR-548o-5p, hsa-miR-548au-5p, hsa-miR-6513-5p, hsa-miR-4758-3p, hsa-miR-939-3p, hsa-miR-548d-3p, hsa-miR-4724-5p, hsa-miR-7111-5p, hsa-miR-6511a-5p, hsa-miR-6499-3p, hsa-miR-4724-3p,
hsa-miR-6878-5p, hsa-miR-519d-3p, hsa-miR-3925-3p, hsa-miR-222-3p, hsa-miR-508-5p, hsa-miR-1-3p, hsa-miR-423-5p, hsa-miR-562, hsa-miR-4802-5p, hsa-miR-3666, hsa-miR-202-5p, hsa-miR-19a-3p, hsa-miR-548b-5p, hsa-miR-21-5p, hsa-miR-4739, hsa-miR-4790-3p, hsa-miR-1248, hsa-miR-6862-5p, hsa-miR-6814-5p, hsa-miR-4470, hsa-miR-665, hsa-miR-30b-3p, hsa-miR-132-3p, hsa-miR-421, hsa-miR-559,
hsa-miR-6504-3p, hsa-miR-1229-3p, hsa-miR-378g, hsa-miR-3688-5p, hsa-miR-15b-5p, hsa-miR-4789-5p, hsa-miR-4728-5p, hsa-miR-197-5p, hsa-miR-4500, hsa-miR-4327, hsa-miR-497-3p, hsa-miR-432-3p, hsa-miR-340-5p, hsa-miR-891a-3p, hsa-miR-6888-5p, hsa-miR-1301-3p, hsa-miR-215-5p, hsa-miR-4659b-3p, hsa-miR-4286, hsa-miR-6838-5p, hsa-miR-548h-3p, hsa-miR-3616-5p, hsa-miR-6884-5p, hsa-miR-106b-5p, hsa-miR-6780a-3p,
hsa-miR-6130, hsa-miR-4306, hsa-miR-520h, hsa-miR-502-5p, hsa-miR-324-5p, hsa-miR-6818-3p, hsa-miR-218-5p, hsa-miR-1247-3p, hsa-miR-4772-3p, hsa-miR-424-5p, hsa-miR-3185, hsa-miR-5697, hsa-miR-6818-5p, hsa-miR-8485, hsa-miR-106a-3p, hsa-miR-6727-3p, hsa-miR-3152-5p, hsa-miR-577, hsa-miR-373-3p, hsa-miR-4275, hsa-miR-5192, hsa-miR-125a-3p, hsa-miR-4465, hsa-miR-4801, hsa-miR-548ae-5p,
hsa-miR-4662a-3p, hsa-miR-548ak, hsa-miR-6858-3p, hsa-miR-548an, hsa-miR-5683, hsa-miR-6512-3p, hsa-miR-7151-3p, hsa-miR-10a-5p, hsa-miR-6809-3p, hsa-miR-6754-5p, hsa-miR-372-5p, hsa-miR-17-3p, hsa-miR-331-3p, hsa-miR-3652, hsa-miR-3664-5p, hsa-miR-4714-5p, hsa-miR-4717-3p, hsa-miR-208b-5p, hsa-miR-6821-3p, hsa-miR-620, hsa-miR-4684-5p, hsa-miR-550a-5p, hsa-miR-1322, hsa-miR-335-5p, hsa-miR-4768-3p,
hsa-miR-193b-3p, hsa-miR-6721-5p, hsa-miR-548ap-3p, hsa-miR-486-3p, hsa-miR-526b-3p, hsa-miR-4485-5p, hsa-miR-548y, hsa-miR-4731-3p, hsa-miR-122-5p, hsa-miR-744-5p, hsa-miR-34a-5p, hsa-miR-1257, hsa-miR-6810-3p, hsa-miR-670-3p, hsa-miR-548j-5p, hsa-miR-1193, hsa-miR-6773-3p, hsa-miR-4295, hsa-miR-6778-3p, hsa-miR-548ar-5p, hsa-miR-329-3p, hsa-miR-4742-5p, hsa-miR-8062, hsa-miR-4722-5p, hsa-miR-544a,
hsa-miR-3166, hsa-miR-367-5p, hsa-miR-6131, hsa-miR-3154, hsa-miR-4756-5p, hsa-miR-1915-5p, hsa-miR-4802-3p, hsa-miR-5193, hsa-miR-4506, hsa-miR-9500, hsa-miR-519a-3p, hsa-miR-4634, hsa-miR-574-5p, hsa-miR-450b-5p, hsa-miR-548ap-5p, hsa-miR-3194-5p, hsa-miR-7-5p, hsa-miR-6890-3p, hsa-miR-372-3p, hsa-miR-4516, hsa-miR-6752-3p, hsa-miR-6843-3p, hsa-miR-4423-5p, hsa-miR-1185-2-3p, hsa-miR-151a-5p,
hsa-miR-2276-3p, hsa-miR-6747-3p, hsa-miR-107, hsa-miR-548h-5p, hsa-miR-4695-5p, hsa-miR-23a-3p, hsa-let-7d-5p, hsa-miR-4786-5p, hsa-miR-196a-5p, hsa-miR-4437, hsa-miR-4781-5p, hsa-miR-7156-3p, hsa-miR-423-3p, hsa-miR-4799-5p, hsa-miR-874-5p, hsa-miR-1321, hsa-miR-495-3p, hsa-miR-519c-3p, hsa-miR-4524b-3p, hsa-miR-6888-3p, hsa-miR-4667-3p, hsa-miR-6777-3p
